ZNF234 (zinc finger protein 234)
Homo sapiens, ChEA3 tissue library, endocrine glands

Content: genes co-expressed with the factor in samples of this tissue

Co-expressed genes (300):
ESCO1 AC006386.1 AC012005.1 FAM217B CCDC167 RTL8C RP11-10O17.1 AB019441.29 RNFT2 MYOZ3 ZNF708 STRA13 C9orf85 MRE11 MRPS14 DPY19L2P2 ZNF585A ZNF669 IMMP1L HAUS8 CTC-454I21.3 ZNF233 AC010886.2 NQO2 ZNF470
STMND1 AP1M1 RP3-449O17.1 GUSBP2 AIRIM RPL7AP30 IAPP USHBP1 HDAC4 PPHLN1 CATSPERH RPL10P1 RPL7AP8 RASL10B RP11-214O14.1 AP000936.1 AFG2A GAPDHP70 FLJ42102 ADAM29 TJAP1 RP11-353H3.1 AMDHD1 ATP1B4 TDRD3
KLHL7 DNAAF1 AC083899.1 ZNF215 NDUFAF3 FAXC NUDT6 USE1 CENPV SNX29P2 AC144530.1 CROCCP3 GAPDHP58 NWD1 KRTAP9-6 MTND6P22 RPS26P11 RPL23P11 ZNF519 SCAND2P PPP1R14A RP5-827C21.1 ZNF100 RP11-644F5.10 DNASE1L3
FTH1P12 GMEB1 SLC23A3 RPL10AP1 RPL18AP15 ZNF846 POM121L7P SYT9 ZNF343 FTH1P2 RP11-220D10.1 DBF4B HUNK HAUS3 RP11-25I15.1 BCLAF3 RP11-444E17.6 PRR19 LY9 CEACAM8 HNRNPA1P40 TIMM13 DYNLRB1 BCO2 AC063976.7
ZFPL1 DGLUCY L1TD1 TNIP3 PMCHL2 RPS4XP22 AC145141.1 CTD-2245F17.3 LSM8 RUNDC1 TMEM70 RP11-404O13.4 R3HDM4 ASB11 RP11-762I7.5 EFCAB3 FYB2 HMGN2P7 DMGDH ERCC1 ELOCP33 URGCP-MRPS24 AC110926.4 AC023491.2 OSTC
RP3-370M22.8 GTF2H3 RP1-278E11.3 A1BG HBZ CNKSR3 AC107983.4 RPL5P5 SLC47A2 NOS1 SPDYE3 GAPDHP65 AC018738.2 RP11-475C16.1 AC068137.13 COMMD3-BMI1 RPL29P19 TNFRSF9 RP11-209A2.1 DTWD2 TIMM17A CES3 NACA4P UBBP1 NKAPD1
TSGA13 CACNA1F MTRNR2L7 PSPH TMEM236 TFPT KB-1980E6.2 RAB26 SETDB2 GAPDHP1 MEI1 RP11-74M13.4 ALDH8A1 TTLL6 MSANTD1 RP11-571F15.3 AC138744.2 SOCS5P4 FAM216A ARHGAP42P4 DGUOK TAFA5 B3GNT4 DBF4 RNASEH2C
RP11-577N1.2 RP11-193H5.8 CYP3A4 RP11-142L4.3 CTC-260F20.3 FGF4 SLC5A10 RP5-972B16.2 C9orf78 NUDCD2 TUBBP1 CTD-2576F9.1 RP11-748H22.1 CABYR RP5-864K19.6 TUBB4AP1 KCNG4 ACSS2 NSUN5P2 NR1H4 ZNF99 ELP6 UMPS FAM186A MTCO1P14
DUXAP7 RDH5 ABI1 GOLGA6L22 RASSF9 NSUN4 ATG10 C17orf75 TMEM154 CACNB4 TUBB4A RP11-69M1.3 MED17 RP11-522B15.6 SNRNP35 MED31 CTD-2616J11.11 DPY19L1P1 MRPL30 ZNF225 HDHD5 RP11-606M12.1 MRPS17P1 RP11-745A24.2 SYNJ2BP-COX16
ZNF573 RSPH10B2 MICOS13 CTD-2179L22.1 ADPRS ETF1P2 MDS2 SLC38A9 LRRD1 RSPH10B NR5A2 ASB18 MTSS2 RPL7AP34 RNASE10 RP11-386I23.1 CSMD3 RP11-134G8.6 RALBP1 PRLHR RP1-40G4P.1 RP11-613M10.8 TPTE2P2 CDKN2D BORCS7-ASMT
RPSAP15 METTL8 ECSIT PA2G4P2 MYCBPAP EIF3M TAL1 LDLRAD3 TMEM67 OMD MTRNR2L6 RPL15P3 ACKR2 EIF4A1P10 ZNF284 NUDT1 AC073065.3 MTRNR2L4 CFAP74 ASB9 C2CD4A TXN2 HFE MRPL42 MEST
B4GALT3 LYSET KIAA2012 SRP9P1 CTSV HOGA1 TMEM220 GTF3C6 MROH8 RPS20P22 MRPL14 MRPL53 ARHGAP4 NUCLEOLINP1 MRPL54 TMSB15B AC016708.2 MTCO1P18 TACR2 RP11-503N18.5 WNT7A DNAJC24 EEF1A1P3 UTS2B EEF1E1
